# RTN4

Organism: Homo sapiens
Source: Enrichr library BioPlex 2017
Set type: proteins that physically interact with the named protein or belong to its complex
Resource: http://bioplex.hms.harvard.edu/

Genes (27):
HTR2C, RETREG3, FAM241A, RTN2, RABAC1, TMT1B, TMEM208, SGCZ, CYB5R3, TMEM43, ATP1B2, KTN1, ZPLD1, ARL6IP1, TMEM128, ARL6IP5, GPR161, SCAMP1, ATL3, TMEM222, ATP1B3, SPOP, RTN3, FPR2, RTN1,
TMEM68, VSIG1
